GO term: (2E,6E)-farnesyl diphosphate synthase activity
Species: Sus scrofa
Database: Gene Ontology annotations
Description: Catalysis of the reaction: (2E)-geranyl diphosphate + isopentenyl diphosphate = (2E,6E)-farnesyl diphosphate + diphosphate.
Identifier: GO:0004337
Synonyms: farnesyl diphosphate synthase activity; farnesyl pyrophosphate synthetase activity; farnesyl-diphosphate synthase activity; geranyltranstransferase activity
Parent terms: is a prenyl diphosphate synthase activity
Aspect: molecular function
Evidence codes: IEA electronic annotation

Genes annotated directly (2):
- FDPS (farnesyl diphosphate synthase): enables, IEA
- GGPS1 (geranylgeranyl diphosphate synthase 1): enables, IEA
